Organism: Homo sapiens
Source: Gene Ontology annotations
Aspect: biological process
Evidence codes: IBA biological aspect of ancestor; IDA direct assay; IEA electronic annotation; IEP expression pattern; IMP mutant phenotype; TAS traceable author statement

Genes annotated directly (7):
- BGLAP (bone gamma-carboxyglutamate protein): involved in, IEP PMID:17023519
- ALPL (alkaline phosphatase, biomineralization associated): involved in, IEP PMID:17023519
- CYP27B1 (cytochrome P450 family 27 subfamily B member 1): involved in, IDA PMID:16549446; IBA
- CDKN2D (cyclin dependent kinase inhibitor 2D): involved in, IMP PMID:16322758
- CYP24A1 (cytochrome P450 family 24 subfamily A member 1): involved in, IDA PMID:16720713; IBA
- AQP3 (aquaporin 3 (Gill blood group)): involved in, TAS PMID:17943189
- SPP1 (secreted phosphoprotein 1): involved in, IDA PMID:16720713

Genes annotated directly: involved in, IEA (13):
STC2, SLC22A4, TGFB1, TYR, BMP7, KL, PTH, STC1, CXCL10, TPCN2, TRIM25, PHEX, CD4

Further genes annotated to more specific terms (11):
- CASR (calcium sensing receptor)
- CDON (cell adhesion associated, oncogene regulated)
- FES (FES proto-oncogene, tyrosine kinase)
- FGF23 (fibroblast growth factor 23)
- GDAP1 (ganglioside induced differentiation associated protein 1)
- MIR125B1 (microRNA 125b-1)
- NCOA3 (nuclear receptor coactivator 3)
- PENK (proenkephalin)
- PIM1 (Pim-1 proto-oncogene, serine/threonine kinase)
- SFRP1 (secreted frizzled related protein 1)
- VDR

GO term: response to vitamin D
Any process that results in a change in state or activity of a cell or an organism (in terms of movement, secretion, enzyme production, gene expression, etc.) as a result of a vitamin D stimulus.
Identifier: GO:0033280
Synonyms: response to calciferol
Parent terms: is a response to vitamin; is a response to lipid; is a response to oxygen-containing compound
Child terms with annotated genes: cellular response to vitamin D (15)
